Organism: Homo sapiens
Source: Harmonizome dataset GO Biological Process Annotations 2025
Set type: biological process
Association: gene-biological process associations from curated gene annotations
Measurement: association by literature curation

Genes (137):
FCHO2 ARL3 TESC MRAP2 FYB2 TMEM150A RAB8A RAMP1 ATP1B3 ZDHHC5 KCNIP3 RABEP1 FYB1 SPTBN4 ATP1B1 NHERF4 HYCC1 IKBKB ROCK1 ACTN2 AP4M1 TMED2 RAP2A C2CD5 PTCH1
GAS6 RAB10 EFR3B FLNA ITGB1BP1 DPP6 EHD3 RDX EFR3A FGF13 PPIL2 KCNB1 NHERF2 CACNB3 FLOT1 MAP7 SLMAP BSG PACS2 ADIPOQ JUP TNIK PIP5K1A ABCA12 PACS1
INPP5K SYCP2 TTC7A F11R GPR158 EPB41L3 RAB11FIP3 KCNB2 PIGW RAPGEF2 NHERF1 ROCK2 RAPGEF6 RAB34 DPP10 EZR SEC16A EMP2 EHD4 PRPH2 ZDHHC7 CAV1 RAB11A NKD2 PLEKHF1
TMEM88 RAB13 KCNIP4 PDZK1 TSPAN5 WNK3 TSPAN33 TIRAP SPTBN1 TTC7B PKP3 P2RY1 SCN3B PKP2 TNF DENND4C ZDHHC2 TNFRSF1A ANK2 MYO5A EPHA2 GAK LRP6 TRARG1 FZR1
RAMP2 TSPAN15 EHD2 WDR72 ZDHHC23 MYADM HYCC2 ZDHHC4 ANK3 ARF6 S100A10 WDR19 STXBP1 DLG1 FLOT2 PALS1 CD81 RAB29 ZFYVE27 EHD1 RAP1A RAMP3 PACSIN1 CRB3 CACNB2
PRKCZ ANK1 PRAM1 CLASP2 ZDHHC3 SMURF1 TSPAN14 HSP90B1 CAV3 PRKCI ZDHHC22 MRAP

Gene list: protein localization to cell periphery
Link: http://amigo.geneontology.org/amigo/term/GO:1990778
